# nickel cation transport (GO:0015675)

Organism: Mus musculus
Source: miEAA, GO Annotations indirect mature

microRNAs (17):
- mmu-miR-1193-5p
- mmu-miR-467f
- mmu-miR-804
- mmu-miR-669f-3p
- mmu-miR-709
- mmu-miR-362-3p
- mmu-miR-298-5p
- mmu-miR-132-3p
- mmu-miR-466i-3p
- mmu-miR-1839-5p
- mmu-miR-15a-5p
- mmu-miR-329-3p
- mmu-miR-212-3p
- mmu-miR-582-5p
- mmu-miR-379-5p
- mmu-miR-466f-3p
- mmu-miR-1967
